microRNA set: RTN4RL1
Species: Homo sapiens
Database: miEAA, miRTarBase mature

microRNAs (13):
- hsa-miR-6831-5p
- hsa-miR-223-5p
- hsa-miR-5586-3p
- hsa-miR-1257
- hsa-miR-190a-3p
- hsa-miR-574-5p
- hsa-miR-7852-3p
- hsa-miR-5011-5p
- hsa-miR-6832-5p
- hsa-miR-5010-3p
- hsa-miR-4732-5p
- hsa-miR-1277-5p
- hsa-miR-3668
